Adrenal cortical carcinoma
Homo sapiens, miEAA, MNDR precursor

microRNAs (8):
hsa-mir-101-1 hsa-mir-184 hsa-mir-195 hsa-mir-205 hsa-mir-21 hsa-mir-210 hsa-mir-335 hsa-mir-497
